Organism: Danio rerio
Source: Gene Ontology annotations
Aspect: molecular function
Evidence codes: IEA electronic annotation

Genes annotated directly (1):
- dhps: enables, IEA

GO term: deoxyhypusine synthase activity
Catalysis of the reaction: [eIF5A-precursor]-lysine + spermidine = [eIF5A-precursor]-deoxyhypusine + propane-1,3-diamine. Four sub-reactions have been identified,in which the intermediates remain tightly associated with the enzyme: spermidine + NAD+ = dehydrospermidine + NADH; dehydrospermidine + [enzyme]-lysine = N-(4-aminobutylidene)-[enzyme]-lysine + propane-1,3-diamine; N-(4-aminobutylidene)-[enzyme]-lysine + [eIF5A-precursor]-lysine = N-(4-aminobutylidene)-[eIF5A-precursor]-lysine + [enzyme]-lysine; N-(4-aminobutylidene)-[eIF5A-precursor]-lysine + NADH + H+ = [eIF5A-precursor]-deoxyhypusine + NAD+.
Identifier: GO:0034038
Parent terms: is a transferase activity, transferring alkyl or aryl (other than methyl) groups
